# negative regulation of glycoprotein metabolic process

Organism: Bos taurus
Source: Gene Ontology annotations
Aspect: biological process
Evidence codes: IEA electronic annotation

Any process that stops, prevents or reduces the frequency, rate or extent of glycoprotein metabolic process.

Genes annotated directly (2):
- APCS (amyloid P component, serum): involved in, IEA
- PTX3 (pentraxin 3): involved in, IEA

Further genes annotated to more specific terms (7):
MGAT4D, MESD, ACOT8, MEST, ADAM10, ITM2B, ITM2C

Identifier: GO:1903019
Synonyms: down regulation of glycoprotein metabolic process; down regulation of glycoprotein metabolism; down-regulation of glycoprotein metabolic process; down-regulation of glycoprotein metabolism; downregulation of glycoprotein metabolic process; downregulation of glycoprotein metabolism
Parent terms: is a negative regulation of protein metabolic process; is a regulation of glycoprotein metabolic process
Regulates: negatively regulates glycoprotein metabolic process
Child terms with annotated genes: negative regulation of glycoprotein biosynthetic process (7); negative regulation by host of viral glycoprotein metabolic process (2)
